adipose tissue development
Homo sapiens, Harmonizome dataset GO Biological Process Annotations 2015

The process whose specific outcome is the progression of adipose tissue over time, from its formation to the mature structure. Adipose tissue is specialized tissue that is used to store fat. (Gene Ontology, GO_0060612)

Link: http://amigo.geneontology.org/amigo/term/GO:0060612
Set type: biological process

Genes (29):
- LEP (leptin)
- UMODL1 (uromodulin like 1)
- ARRDC3 (arrestin domain containing 3)
- AMER1 (APC membrane recruitment protein 1)
- EBF2 (EBF transcription factor 2)
- RORC (RAR related orphan receptor C)
- FTO (FTO alpha-ketoglutarate dependent dioxygenase)
- SPART (spartin)
- PPARD (peroxisome proliferator activated receptor delta)
- OXCT1 (3-oxoacid CoA-transferase 1)
- CSF1 (colony stimulating factor 1)
- ARID5B (AT-rich interaction domain 5B)
- SLC25A25 (solute carrier family 25 member 25)
- SOX8 (SRY-box transcription factor 8)
- CREB5 (cAMP responsive element binding protein 5)
- BDH1 (3-hydroxybutyrate dehydrogenase 1)
- DGAT2 (diacylglycerol O-acyltransferase 2)
- DYRK1B (dual specificity tyrosine phosphorylation regulated kinase 1B)
- XBP1 (X-box binding protein 1)
- LRP5 (LDL receptor related protein 5)
- ATF2 (activating transcription factor 2)
- ZNF516 (zinc finger protein 516)
- ACAT1 (acetyl-CoA acetyltransferase 1)
- AACS (acetoacetyl-CoA synthetase)
- PAXIP1 (PAX interacting protein 1)
- ID2 (inhibitor of DNA binding 2)
- SH3PXD2B (SH3 and PX domains 2B)
- NAMPT (nicotinamide phosphoribosyltransferase)
- FGL1 (fibrinogen like 1)
